R290H Het D11, dataset: 3p6cw
Homo sapiens, Enrichr library Enrichr Users Contributed Lists 2020

Set type: gene lists contributed by users
Resource: https://maayanlab.cloud/Enrichr

Genes (225):
ABCC4, ABHD15, ADH1A, ADH1B, ADH1C, AJAP1, ALDH1A1, ANK1, ARX, ASIC4, ATOH1, ATP12A, ATP1A3, ATP1B2, ATP2B2, B3GALT2, B3GAT2, B4GALNT1, BCAT1, BTBD17, C1QA, C1QL3, C6, C8G, CCKBR,
CD36, CDH10, CDH22, CH25H, CHODL, CLEC4G, CNTN4, CNTNAP1, CNTNAP4, CNTNAP5, COL12A1, CRABP2, CRACR2A, CRHBP, CSDC2, CSMD1, CSMD2, DACT1, DBH, DCC, DEFB1, DENND1B, DGKB, DGKI, DIO3,
DIO3OS, DLX4, DSCAML1, DUSP10, DUSP13B, DUSP5, DYNC1I1, ELAVL4, ELFN2, ELMO1, EPHA4, EPHA8, EPHB1, ERO1B, ESRRG, FABP3, FAIM2, FAM20A, FCHSD2, FES, FFAR1, FRMPD4, FRRS1L, FST, GABRA1,
GABRG2, GALNT18, GAP43, GAST, GATA2, GDAP1L1, GFRA2, GHRL, GRIA1, GRIK5, GUCA2A, HAP1, HR, HSPA12A, HTR1B, HTRA1, ID4, IGFBP1, IL13RA2, IL20RA, ILDR2, INHA, INHBB, INSRR, IRX3,
IRX5, KCNC4, KCNH5, KCNK10, KCNN1, KIF21B, KIRREL3, KLHDC8A, L1CAM, LDLRAD4, LMO4, LOX, LOXL4, LRRC4B, LRRTM4, LY6H, MAB21L2, MAMLD1, MCHR1, MEIS3, MEIS3P1, MEIS3P2, MGAT4C, MSC, MYO18B,
MYO1G, MYT1L, NDST3, NECAB2, NEFM, NOS1, NOSTRIN, NPY, NTNG2, NTRK1, OLFM1, OLFM3, ONECUT3, OPCML, P2RX1, PCDH10, PCDH18, PDE1C, PDE4B, PDIA5, PDK3, PDZD2, PDZD4, PEG10, PHYHIP,
PIRT, PITPNM2, PLA2G3, POSTN, PPP2R2B, PRPH, PTER, PTGER3, PTN, RAP2B, RELN, REXO5, RGS2, RGS6, RIMS1, RSPO3, RXRG, SAMD5, SARDH, SCG2, SCGB1A1, SCN1A, SCN2A, SEZ6, SEZ6L,
SHC4, SHISA2, SHISA6, SHISA9, SHOX2, SKOR1, SKOR2, SLC24A4, SLC35D3, SLC35F4, SLC8A2, SLITRK6, SMOC2, SNCAIP, SNCG, SP8, SPINK4, SPNS2, SPTSSB, SSTR5, SYNPO, SYT10, SYT4, TAGLN3, TFF3,
TFPI2, THBS2, THBS4, THSD7A, TIFA, TLE6, TMEM130, TMEM65, TP53I13, TRIM58, TRPC4, TRPM5, TRPV2, TSGA10IP, TUNAR, UNC5A, VAT1L, VEGFC, VSTM2A, VSTM2L, VWA5B1, XKR5, ZAP70, ZDHHC22, ZFR2
